Organism: Homo sapiens
Source: Gene Ontology annotations
Aspect: biological process
Evidence codes: IEA electronic annotation

Genes annotated directly (1):
- TSPO (translocator protein): involved in, IEA

GO term: negative regulation of corticosterone secretion
Any process that stops, prevents or reduces the frequency, rate or extent of corticosterone secretion.
Identifier: GO:2000853
Parent terms: is a negative regulation of glucocorticoid secretion; is a regulation of corticosterone secretion
Regulates: negatively regulates corticosterone secretion
